Gene set: MP_ABNORMAL_VAGINA_PHYSIOLOGY
Species: Mus musculus
Database: MSigDB 2026.2.Mm, Mammalian Phenotype Ontology
Description: any functional anomaly of the fibromuscular tubular tract leading from the uterus to the exterior of the body; it serves as a passageway for cervical mucus, menstrual fluid and other secretions out of the body; during sexual intercourse, it receives the penis and ejaculate, assisting in its transport to the uterus; during the birth process, it expands to provide a channel for delivery of a newborn from the uterus
Exact source: MP:0031162

Members (5):
- Epha1 (Eph receptor A1)
- Fga (fibrinogen alpha chain)
- Fgg (fibrinogen gamma chain)
- Gata5 (GATA binding protein 5)
- Kpna1 (karyopherin subunit alpha 1)
